# Breast_Walker10_15genes

Organism: Homo sapiens
Source: GeneSigDB
Tissue: Breast
Study organism: Human
Platform: Illumina HumanWG 6 V2
Source paper: PMID 20174566, Table11

Table 1. Fifteen QRT–PCR validated genes shown to be differentially expressed among BRCA1  BRCA2  and BRCAX pools  and MMC responsive in affected carrier pools but not in healthy controls.

Genes (14):
- CALHM6 (calcium homeostasis modulator family member 6)
- CASP3 (caspase 3)
- CDCP1 (CUB domain containing protein 1)
- CEND1 (cell cycle exit and neuronal differentiation 1)
- CHCHD4 (coiled-coil-helix-coiled-coil-helix domain containing 4)
- GPM6A (glycoprotein M6A)
- GRHL1 (grainyhead like transcription factor 1)
- HES4 (hes family bHLH transcription factor 4)
- HSPA1L (heat shock protein family A (Hsp70) member 1 like)
- LMNA (lamin A/C)
- ODAD3 (outer dynein arm docking complex subunit 3)
- P4HA2 (prolyl 4-hydroxylase subunit alpha 2)
- SLC6A4 (solute carrier family 6 member 4)
- TNFRSF13C (TNF receptor superfamily member 13C)
